Organism: Mus musculus
Source: Gene Ontology annotations
Aspect: cellular component
Evidence codes: IBA biological aspect of ancestor; IEA electronic annotation; ISO sequence orthology

Genes annotated directly (2):
- Tas1r2: part of, IBA; IEA; ISO
- Tas1r3: part of, IEA; ISO

GO term: sweet taste receptor complex
A protein complex which is capable of sweet taste receptor activity.
Identifier: GO:1903767
Parent terms: is a taste receptor complex
